Phenotype: decreased duration of mitotic G2 DNA damage checkpoint
Species: Schizosaccharomyces pombe
Database: PomBase single-locus phenotype annotations
Description: A cell cycle checkpoint phenotype in which the duration of mitotic cell cycle arrest or delay due to regulation by the mitotic G2 DNA damage checkpoint is shorter than normal. The DNA replication checkpoint normally prevents the initiation of mitosis until DNA replication is complete.
Identifier: FYPO:0004870
Synonyms: decreased duration of G2 DNA damage checkpoint during mitotic cell cycle; decreased duration of mitotic cell cycle G2/M transition DNA damage checkpoint; decreased duration of mitotic G2 DNA damage checkpoint activation; decreased duration of mitotic G2 DNA damage checkpoint during vegetative growth; reduced duration of mitotic G2 DNA damage checkpoint
Parent terms: is a abnormal mitotic G2 DNA damage checkpoint

Genes whose perturbation gives this phenotype (1):
- crb2 (DNA repair protein): crb2-S548A (amino_acid_mutation, Not assayed or wild type, cell growth assay) PMID:20679485; crb2-K619M (amino_acid_mutation, Not assayed or wild type, cell growth assay) PMID:20679485
